Set: abnormal fatty acid level
Species: Mus musculus (genes given as human orthologs)
Database: Harmonizome dataset MPO Gene-Phenotype Associations
Description: any anomaly in the concentration of aliphatic monocarboxylic acids derived from or contained in esterified form in an animal or vegetable fat, oil or wax; natural fatty acids commonly have a chain of 4 to 28 carbons (usually unbranched and even-numbered), which may be saturated or unsaturated (Mammalian Phenotype Ontology, MP_0005280)
Link: http://www.informatics.jax.org/searches/Phat.cgi?id=MP:0005280
Set type: phenotype
Association: gene-phenotype associations from phenotyping studies of knockout mice
Measurement: association by various assays depending on phenotype

Genes (165):
ABCD1, ABCD2, ABHD5, ACACB, ACADL, ACOT11, ACOT13, ACSBG1, ACSS1, ACTB, ADCYAP1, ADIPOQ, ADRA1B, AGPAT2, AHSG, AMACR, ANGPTL3, ANGPTL6, ANKRD26, APC, APOA2, BBS12, BCAT2, BCO1, BSCL2,
C3, CAV1, CAVIN1, CBL, CCDC120, CCDC80, CCL13, CD36, CDH23, CEBPB, CES1, CHD7, CIDEA, CIDEB, CIDEC, COQ4, CPT1A, CRBN, CREBBP, CRHR2, CRTC1, CRTC3, CSF2, CTF1, CYB561,
DECR1, DGAT2, DIXDC1, DNAJC15, DNAJC5G, DUSP1, ECI1, ELOVL2, ELOVL4, EPM2A, FABP3, FABP4, FABP7, FADS2, FFAR2, FGF21, FGL1, FOXA2, FOXO1, G0S2, GCK, GNAS, GPAM, HADH, HADHA,
HNF4A, HRH1, HSD17B4, HSD3B7, IFT80, IL10, INPP5K, INPPL1, INSR, IRS1, IRS2, KDM3A, KMT2B, LDLR, LEPR, LGALS12, LIPA, LIPE, LONRF3, LPIN1, MBOAT7, MC4R, MGAT4A, MGLL, MLXIPL,
MTRF1L, MYO7A, NCOA3, NCOR1, NDUFS6, NEU4, NMU, NOS3, NPY1R, NR1D2, NR1H4, NRCAM, NSUN2, NUAK2, OED, OSMR, P2RY13, PABPC4, PDE3B, PDK4, PEX1, PEX11A, PEX2, PEX7, PHYH,
PLIN1, PLIN2, PLIN5, PLSCR3, PNPLA2, PPARA, PPARD, PPARG, PPARGC1B, PPM1L, PRKAA2, PRKCI, PRPSAP2, RARRES2, RNF7, SCD, SCP2, SGMS2, SIRT6, SLC20A1, SLC27A1, SLC27A5, SLC2A2, SLC2A4, SRA1,
STARD10, STAT6, TBC1D4, TGFBR2, THEM5, THRB, TLR2, TLR4, TNF, TNFAIP1, TXNIP, TYK2, UCP1, UCP3, ZEB1
